# GDP-mannose 4,6-dehydratase activity

Organism: Gallus gallus
Source: Gene Ontology annotations
Aspect: molecular function
Evidence codes: IBA biological aspect of ancestor; IEA electronic annotation

Catalysis of the reaction: GDP-alpha-D-mannose = GDP-4-dehydro-6-deoxy-alpha-D-mannose + H2O.

Genes annotated directly (1):
- GMDS (GDP-mannose 4,6-dehydratase): enables, IEA; IBA

Identifier: GO:0008446
Parent terms: is a hydro-lyase activity
